# molybdopterin cofactor biosynthetic process

Organism: Aspergillus nidulans FGSC A4
Source: Gene Ontology annotations
Aspect: biological process
Evidence codes: IEA electronic annotation; IMP mutant phenotype

The chemical reactions and pathways resulting in the formation of the molybdopterin cofactor (Moco), essential for the catalytic activity of some enzymes, e.g. sulfite oxidase, xanthine dehydrogenase, and aldehyde oxidase. The cofactor consists of a mononuclear molybdenum (Mo-molybdopterin) or tungsten ion (W-molybdopterin) coordinated by one or two molybdopterin ligands.

Genes annotated directly (5):
- ANIA_00947 (molybdenum cofactor biosynthesis protein cnxABC): acts upstream of or within, IMP PMID:9353296
- ANIA_03778 (protein cnxE): involved in, IEA
- ANIA_09038 (molybdopterin molybdotransferase MoeA): involved in, IEA
- cnxG: acts upstream of or within, IMP PMID:10383438
- cnxH: involved in, IEA | acts upstream of or within, IMP PMID:10383438

Further genes annotated to more specific terms (2):
- hxB (protein hxB)
- uba4

Identifier: GO:0032324
Synonyms: molybdopterin cofactor anabolism; molybdopterin cofactor synthesis
Parent terms: is a molybdopterin cofactor metabolic process; is a organophosphate biosynthetic process
Child terms with annotated genes: Mo-molybdopterin cofactor biosynthetic process (7)
